microRNA set: postsynaptic density assembly (GO:0097107)
Species: Homo sapiens
Database: miEAA, GO Annotations indirect mature

microRNAs (156):
hsa-miR-193b-3p, hsa-miR-181c-5p, hsa-miR-105-5p, hsa-miR-6738-5p, hsa-miR-524-5p, hsa-miR-21-5p, hsa-miR-449a, hsa-miR-1914-3p, hsa-miR-221-3p, hsa-miR-6734-5p, hsa-miR-200c-3p, hsa-miR-23b-3p, hsa-miR-548h-3p, hsa-miR-142-5p, hsa-miR-548ac, hsa-miR-377-3p, hsa-miR-4657, hsa-miR-6826-5p, hsa-miR-26a-2-3p, hsa-miR-6842-3p, hsa-miR-449b-5p, hsa-miR-125a-3p, hsa-miR-19a-3p, hsa-miR-17-3p, hsa-miR-4791,
hsa-miR-744-3p, hsa-miR-638, hsa-miR-4653-3p, hsa-miR-3201, hsa-miR-222-3p, hsa-miR-200c-5p, hsa-miR-4328, hsa-miR-519a-3p, hsa-miR-429, hsa-miR-548av-3p, hsa-miR-4658, hsa-miR-6781-5p, hsa-miR-181b-5p, hsa-miR-107, hsa-miR-153-3p, hsa-miR-26a-5p, hsa-miR-106b-3p, hsa-miR-301a-3p, hsa-miR-891a-3p, hsa-miR-607, hsa-miR-20a-5p, hsa-miR-889-5p, hsa-miR-214-3p, hsa-miR-141-3p, hsa-miR-494-3p,
hsa-miR-6790-5p, hsa-miR-140-3p, hsa-miR-22-3p, hsa-miR-5194, hsa-miR-93-5p, hsa-miR-574-5p, hsa-miR-769-5p, hsa-miR-4272, hsa-miR-302a-3p, hsa-miR-103a-3p, hsa-miR-128-3p, hsa-miR-3671, hsa-miR-3658, hsa-miR-92a-1-5p, hsa-miR-8485, hsa-miR-216b-3p, hsa-miR-299-3p, hsa-miR-205-5p, hsa-miR-3688-5p, hsa-miR-4491, hsa-miR-26a-1-3p, hsa-miR-25-3p, hsa-miR-652-5p, hsa-miR-193a-3p, hsa-miR-486-5p,
hsa-miR-3184-5p, hsa-miR-548d-3p, hsa-miR-223-5p, hsa-miR-301b-3p, hsa-miR-548as-3p, hsa-miR-155-3p, hsa-miR-128-2-5p, hsa-miR-217-5p, hsa-miR-20a-3p, hsa-miR-519c-3p, hsa-miR-128-1-5p, hsa-miR-190b-5p, hsa-miR-4743-5p, hsa-miR-34a-3p, hsa-miR-34a-5p, hsa-miR-4786-5p, hsa-miR-518c-3p, hsa-miR-200a-5p, hsa-miR-106a-5p, hsa-miR-297, hsa-miR-6512-5p, hsa-miR-3652, hsa-miR-181a-5p, hsa-miR-21-3p, hsa-miR-320a-3p,
hsa-miR-494-5p, hsa-miR-548au-3p, hsa-miR-106a-3p, hsa-miR-3659, hsa-miR-19b-3p, hsa-miR-29a-3p, hsa-miR-519d-3p, hsa-miR-130b-3p, hsa-miR-370-5p, hsa-miR-5693, hsa-miR-152-3p, hsa-miR-92b-3p, hsa-miR-1287-5p, hsa-miR-18a-5p, hsa-miR-492, hsa-miR-92a-3p, hsa-miR-20b-5p, hsa-miR-26b-5p, hsa-miR-301a-5p, hsa-miR-29a-5p, hsa-miR-182-5p, hsa-miR-423-5p, hsa-miR-130a-5p, hsa-miR-130a-3p, hsa-miR-10a-5p,
hsa-miR-376a-5p, hsa-miR-543, hsa-miR-7853-5p, hsa-miR-425-5p, hsa-miR-29c-3p, hsa-miR-382-5p, hsa-miR-32-5p, hsa-miR-200a-3p, hsa-miR-1250-3p, hsa-miR-5787, hsa-miR-548bb-3p, hsa-miR-552-3p, hsa-miR-17-5p, hsa-miR-155-5p, hsa-miR-29b-3p, hsa-miR-34c-5p, hsa-miR-4430, hsa-miR-520d-5p, hsa-miR-106b-5p, hsa-miR-10b-5p, hsa-miR-3144-3p, hsa-miR-4505, hsa-miR-6074, hsa-miR-548z, hsa-miR-603,
hsa-miR-7856-5p, hsa-miR-567, hsa-miR-718, hsa-miR-216a-5p, hsa-miR-144-3p, hsa-miR-23a-3p
